actomyosin contractile ring
Rattus norvegicus, Gene Ontology annotations

A cytoskeletal structure composed of actin filaments and myosin that forms beneath the plasma membrane of many cells, including animal cells and yeast cells, in a plane perpendicular to the axis of the spindle, i.e. the cell division plane. In animal cells, the contractile ring is located at the cleavage furrow. In budding fungal cells, e.g. mitotic S. cerevisiae cells, the contractile ring forms at the mother-bud neck before mitosis.

Identifier: GO:0005826
Synonyms: CAR; contractile actomyosin ring
Parent terms: is a contractile ring; part of cortical actin cytoskeleton; part of cell division site
Aspect: cellular component
Evidence codes: IBA biological aspect of ancestor; IEA electronic annotation; ISO sequence orthology; ISS sequence or structural similarity

Genes annotated directly (7):
- Pstpip1 (proline-serine-threonine phosphatase-interacting protein 1): located in, ISO
- Myh2 (myosin heavy chain 2): located in, IEA; ISO
- Rtkn (rhotekin): is active in, IBA
- Maea (macrophage erythroblast attacher, E3 ubiquitin ligase): located in, IEA; ISO
- Anlnl1 (anillin, actin binding protein-like 1): is active in, IBA
- Myh9 (myosin, heavy chain 9): located in, ISS; ISO
- Anln (anillin, actin binding protein): located in, ISO
